# NONMMUG010525

Organism: Mus musculus
Source: miEAA, NPInter mature

microRNAs (15):
mmu-miR-103-3p mmu-miR-107-3p mmu-miR-15a-5p mmu-miR-15b-5p mmu-miR-16-5p mmu-miR-1907 mmu-miR-195a-5p mmu-miR-28a-5p mmu-miR-322-5p mmu-miR-497a-5p mmu-miR-503-5p mmu-miR-6342 mmu-miR-6353 mmu-miR-6419 mmu-miR-708-5p
